Organism: Homo sapiens
Source: Alliance of Genome Resources disease annotations
Evidence codes: IAGP association of genotype and phenotype

Associated genes (1):
- FAM177A1 (family with sequence similarity 177 member A1): implicated, IAGP

Disease: neurodevelopmental disorder with white matter abnormalities and gait disturbance
An autosomal recessive intellectual developmental disorder characterized by macrocephaly, global developmental delay, impaired intellectual development, seizures, behavioral abnormalities, hypotonia, and gait disturbance that has material basis in homozygous or compound heterozygous mutation in the FAM177A1 gene on chromosome 14q13.
Identifier: DOID:0070820
Synonyms: NEDWMG
Parent terms: is a autosomal recessive intellectual developmental disorder; is a Neurologic Gait Disorders; is a Nervous System Malformations
